# small hair follicles

Organism: Mus musculus
Source: Mouse Genome Informatics, Mammalian Phenotype annotations of single-gene genotypes

reduced size of the invagination of the epidermis from which the hair shaft develops

Genes whose perturbation gives this phenotype (6):
- Ift27 (intraflagellar transport 27): Ift27<tm1a(EUCOMM)Hmgu>/Ift27<tm1a(EUCOMM)Hmgu> PMID:26023097
- Rela (Rela proto-oncogene, NFKB subunit): Rela<tm2.1Gho>/Rela<tm2.1Gho> PMID:20713516
- Igf1r (insulin-like growth factor I receptor): Igf1r<tm1Arge>/Igf1r<tm1Arge> PMID:8402901
- Asl (argininosuccinate lyase): Asl<tm1Brle>/Asl<tm1Brle> PMID:22081021
- Raf1 (Raf1 proto-oncogene, serine/threonine kinase): Raf1<tm1Zim>/Raf1<tm1Zim> PMID:9767153
- Sgk3 (serum/glucocorticoid regulated kinase 3): Sgk3<fz-ica>/Sgk3<fz-ica> PMID:16026577

Identifier: MP:0000380
Parent terms: is a abnormal hair follicle morphology
